# ZBTB7A (zinc finger and BTB domain containing 7A) (part 1 of 4)

Organism: Homo sapiens
Source: TFLink, small- and large-scale evidence

Targets (13818):
C5orf52, PEG10, MRPL44, PIPOX, GINS4, SCARA3, SETD9, IL12A, FAM47E, PDE9A, PEDS1-UBE2V1, GATAD2B, TMEM86A, EIF3L, SERP2, VPS8, G3BP1, MED21, AQP6, TBL1XR1, AVPI1, SPCS1, BPNT2, LPAR1, ATP5MC3,
DDIT3, MRPL17, UBL3, ZFAND1, AKT1S1, HSPA1B, HSF2BP, MORN1, INTS12, OTOS, CHTF8, SERTAD4, SYNGR1, DCTD, RNF19A, TONSL, FARSA, ZNF12, SSBP3, NDUFAF2, LRP5L, LZTS1, CDC42BPB, ZNF569, RERG,
LY6K, DNMT3A, GLP1R, RNASET2, SLBP, USP33, BNIP3, TMEM163, ZNF844, MAPKBP1, ZBTB22, STRIP2, BSND, ZC3H18, C1orf159, NOLC1, UBXN2B, PDLIM1, CCT6B, KLHL36, UBE2Q2, PRSS51, NCR3, VMP1, H4C1,
C10orf71, CMTR2, RBM45, ADAM9, CD164L2, TBC1D5, CCDC102B, PTPRF, EIF4H, GLT8D1, ZNF121, PNMA1, DONSON, AQP1, ZNF584, ZNF813, SH3TC1, FLNA, ZNF572, TCFL5, COG6, KIF13B, ZNF618, RAB37, CCDC68,
TRPV2, DDAH1, IER3, HNRNPC, ABHD11, TMC7, FBXL5, TBC1D17, SNAPC2, SPG7, WDPCP, ADNP, TNRC6C, PTAR1, PSME2, SPARC, EMP2, KCNB2, MAPK8IP2, KIF1A, HARS2, SMIM33, GSK3A, TRIM33, SPMIP3,
DLG3, FBXW11, DMAP1, CCR10, FKBP4, EVA1B, MRPS15, SOX7, C22orf23, VSIG8, TBL2, RASSF2, LIMD2, DENND6A, PPARD, ATP6V1G2, METTL27, ANTXR1, BRD2, EVX1, PCED1B, OR6J1, PPP2R5A, GPATCH2L, NUP153,
IRF2, KIAA1549L, AURKAIP1, MRPS14, SLC25A34, LSM4, LARP1B, XRCC2, ENO1, CD52, PRSS33, ZNF841, TM6SF2, MPRIP, NXNL2, MLIP, ERRFI1, SNTG1, C14orf93, B3GLCT, OXTR, DGAT2, AQP5, ZNF347, TRAF6,
CDKL1, DHRS4, KCNH1, CCS, NAT14, FOSL2, PCYT2, POLI, VCAN, EEF1AKMT3, DCAF1, P3H3, NEK5, CDK10, POU2F3, TUNAR, TMEM88, FEZ1, PSMG3, DCAF15, LMLN, CCDC112, ELOVL1, EDRF1, TEX54,
INTS1, NKG7, GSDMC, SWT1, MYCL, DDX47, WDHD1, ANKS1A, AGPAT3, PRDM11, CAMK2D, MAD2L1, CCNDBP1, FANCD2, CCDC87, LRWD1, TMED7, PDE11A, VDAC2, ASPH, MRPL9, TTBK2, CHSY1, VPS26C, FRS2,
MRPL30, DSTN, ZNF625-ZNF20, CCDC9B, STAM2, KLF1, TMEM182, CHD5, CDC42, TAF4, OSCP1, DERL3, ANKRD36, UAP1, ELOVL7, NDUFB11, SPDEF, AGO3, PLPP6, ARSK, RAB22A, PCNX2, EBF4, GLG1, HIKESHI,
PPP1R16B, ICA1, MED12, TMCO4, TRIM65, RNF113A, KLHL27, ZSWIM6, GOT2, PIK3CG, RAX, SPAG9, SPIN2B, MOB1A, TSPAN12, TGDS, CDK19, BAHCC1, RAB3GAP1, TM4SF19, SOHLH1, ESYT1, LIN7C, ADGRB3, TCTN3,
ITIH4, DEF8, DDX18, EXOC2, PIAS2, EAF2, CAND1, NME9, FGF20, IZUMO2, EBNA1BP2, MAPK14, FKBP10, XPNPEP1, MPND, YWHAB, ANAPC2, NFU1, NAV1, SUSD3, IGLV10-54, ADAM33, GNA13, GLRX, C4orf46,
MYBPC3, TNFSF9, VAMP5, IDH1, ADGRL3, RRAGD, ALG8, FANCB, EDARADD, KIF16B, FECH, SCAMP3, MISFA, MBD6, FIBCD1, PKP4, YIPF3, EXOSC10, RAPGEF1, EARS2, SGSM1, M1AP, C19orf47, KRT7, GINS2,
LETM1, SV2C, EIF3J, EEF1AKMT2, IL4I1, DESI2, SNRNP35, ARL6IP1, MIDEAS, SAFB2, GPR27, RBM3, NCAM2, EXOC5, AAMP, MRPL19, ZDHHC7, HSCB, NCMAP, MYLK3, RAB15, YTHDC1, KCNN3, SUMO2, OPRL1,
RBP5, SIRAL2, DPEP1, KLK13, ST6GAL2, NMRK2, IFI27L1, CCDC138, SECTM1, FHIP2B, STK32A, COG2, BORCS6, SRSF8, PRADC1, TEX9, MSRB2, TFR2, SH3RF3, GARNL3, ZFP2, DEXI, STAP1, DCLRE1A, IWS1,
PDIA2, ODAD4, BZW1, CSMD1, KDM1A, WTIP, TBCCD1, UBA7, ERI3, P2RY8, BCL2L12, DACT3, NT5M, NSMCE1, GOLGB1, SYTL4, PRRT2, IRX3, NUP37, LYRM1, VASP, COP1, TERF2IP, SNX22, GRIK5,
ZNF304, CHERP, KCNS1, ZNF788P, PSKH1, LARP7, TIAL1, GPR158, RGS2, PI4K2A, PROCR, PDZD4, ALG9, TBATA, IL21R, RTEL1, MAN1B1, CFAP20, TXNL1, PARP10, EVL, HIVEP1, IQSEC1, VPS13A, PGGT1B,
TMEM39A, KLK4, INS, IFT122, CCDC170, PLD3, MGAT4A, ERN2, ACSS3, MVB12A, ZNF100, RASSF1, CDC42EP1, TMEM101, KPNA3, HEPACAM, TEX10, SLC4A1AP, ZNF408, CAPNS1, EPOR, KRT17, MTG2, NLRC5, ILF3,
FLOT2, PHPT1, EPS8, STK40, RILPL1, FCGR2A, TSC1, CCDC47, SLC8B1, CRYAB, PSMD11, ATXN7L3, ZNF670-ZNF695, DCDC2, TRIM25, TMPRSS4, METAP1D, ERICH6, SLC41A1, WHRN, PURG, PRKACA, RC3H2, XRCC4, PSMG1,
PRR34, MCAM, YDJC, GLRX3, RHOV, DCUN1D1, TRAPPC1, CCDC13, NAA25, SEPTIN9, MSH2, SAXO4, CALY, CNTFR, SNX4, UGP2, RGL1, PKIA, COTL1, DNAH11, TANGO6, MTPN, WRAP73, MFSD8, NT5C,
CIAO3, RBM12B, C11orf68, SCML2, ZCCHC7, NNT, TXLNA, FHIP1A, MYO15B, SERINC5, WDR7, BAG2, FBXO34, HES1, OXSR1, NME4, HEATR5B, CYB5R5, ACTB, HNRNPA2B1, SCCPDH, FARSB, RASAL1, TEAD1, SMS,
PALB2, IRAK1BP1, ANKRD10, ZBTB43, KLF13, HYI, KLF14, SFXN5, ATP6V0D2, SEC61B, FHOD3, TMEM164, PHACTR1, PINX1, AMN, TMEM107, PPIG, JOSD2, TACC3, SHISA2, CLN5, MYH11, CD24, SHD, MUC6,
PTCHD1, ANKRD13B, NIPAL1, BPTF, LIN37, UNK, PEBP1, DNASE2, GABRD, GFPT1, CLGN, SNAP91, TPP1, FUT2, ANAPC16, CDK12, IQCK, TSPAN32, SLFN11, ENTPD3, APOBEC3D, IST1, COL4A6, ZHX1-C8orf76, AGFG2,
PITX1, PWP2, TPM1, PUSL1, PMM1, PAK2, THOC2, PRPS2, DRAM2, YIPF4, BSN, CDH23, KIDINS220, RAB3GAP2, PPP1CB, PPIF, ASAH1, KBTBD7, KATNIP, IGDCC4, NTPCR, CASTOR3P, STK32B, UBXN8, HGH1,
TSTD2, UQCRH, ANKRD29, CLIP2, ARHGEF39, MRPL48, BCL2L13, FGFR3, CCNA2, BIRC7, SAMTOR, STAP2, OXSM, CHRM4, RPL14, EIF2AK4, ITGA6, NUDT3, SSNA1, TNFRSF13C, SMAD1, HCCS, GOLGA1, TMEM190, EBP,
NFRKB, FXYD5, SPEM2, ZNF19, VPS51, ARHGEF16, PPIE, ANXA3, TAF5, SPEG, APOC4, ACAP1, CDCA4, ALOX12, EIF4G3, SPCS3, MBTPS2, MKKS, CHMP1B, PPP1R14B, ZNF205, IQANK1, PPP1R26, NUDT4, PRPSAP2,
DNAJA1, MMGT1, BACH2, NUAK1, FBXL15, TRIM35, LRRC45, SCO2, RAD52, NOC2L, TRBJ2-7, POLR2J3, VPS35L, SYTL1, TTC8, ANO2, NAP1L1, DEPDC7, MGAT1, DTX2, KLHL26, CALR3, SGSH, SUCLG1, NSD3,
WIPF1, SP3, LRRK2, PIP4K2A, HNRNPA3, CCDC184, B4GALT4, EIF2S1, ZNF428, TNF, TNFRSF6B, NIT1, THNSL1, RPL26L1, PRR5-ARHGAP8, BRAF, GFAP, ADGRE3, RBM15, SASS6, TMEM234, TREX1, G2E3, ZBTB6, VIL1,
FNBP1, SLC35B2, HYAL1, SLCO3A1, TM6SF1, BTN2A2, SWSAP1, PLEKHO2, DCBLD1, SOAT2, NRDC, PNP, RPL7, NAF1, NMI, NDEL1, CSTF2, COX14, MAD2L1BP, GLB1L2, UBE2D4, SS18L2, HELLS, BEST1, TRAJ56,
LHB, PDZD8, MRPS11, LCA5L, LRRC61, SLC30A5, SLC39A8, AP3M1, ZNF546, MED23, GJA3, HES4, MAS1, TIA1, ABLIM3, TMEM151A, RNF138, TTC9B, C3orf86P, FAM3C, NQO1, ELMOD3, ABCF2, RAB11FIP4, RPE65,
ELAPOR2, ENTPD8, GOLT1B, UTP15, SLC2A13, PSORS1C1, CEBPZOS, PISD, LIN7B, CFAP184, NAALADL1, SLC35E1, ENPP3, LAMB2, MYLK4, CFAP210, LIFR, AKR1B15, XIAP, PLSCR4, GABPB1, TMEM225B, SENP8, ANGEL2, GPSM2,
LSM7, KLK10, ZEB2, FOXM1, GOT1, GDAP1L1, BRD1, SERPINB9, PSMB8, CPXM1, SMG5, TTC39A, C2orf42, KDM5B, RANGRF, RNF175, BTK, MYZAP, HSPB9, ALDH3A1, PTPN7, SHH, PLEKHB2, KIF5B, UBAC1,
TTYH1, GPRC5B, CNNM3, TVP23C, FNDC3A, PSMD8, UBIAD1, SGCB, DICER1, CEACAM19, UBAP1, PLAG1, POPDC1, ELL2, TMEM150C, SPSB2, INO80E, TFCP2L1, TCIRG1, POU2AF1, BIRC2, EMC4, CSNK1G1, RELN, FBXO7,
RAD1, RBL1, ADGRG1, LRRC42, SLC10A3, RSRC2, CMPK2, TGS1, RGS9BP, HECA, TUBA4A, RPL24, PRSS8, IL17RC, ATP5MC1, EDEM3, PERM1, SLC25A11, BRCA1, TXNL4B, ENGASE, NR2F2, UAP1L1, GNAI2, PPA1,
RPL12, AVPR2, DSTYK, ALG5, MAP3K21, C3orf80, MYOT, JPH2, CLDN5, STX8, USP25, TRA2A, SNRPE, DHRS3, PAX8, CTSZ, PLBD1, LIPT1, BTBD6, RSBN1, CWC27, EPPK1, SYNDIG1L, BAZ2B, WRN,
CUEDC2, ACOT11, PMM2, CFAP251, EP400P1, UCKL1, EIF2AK2, THEMIS2, CDC34, CPT2, SMAD4, CNTLN, PARD6G, EPO, GPR21, DSP, HGSNAT, PAPSS1, SNX21, YJU2B, RMDN1, FUBP1, IGFBP1, HOXB2, GPR155,
SDCCAG8, BET1L, MMP23B, MOSMO, TESC, IFI35, KCNK4, PLS1, UBE4B, WFS1, NCSTN, MYBPHL, MGAT4B, MAN1A1, PLBD2, DHCR24, OPA3, TRGV3, COG7, IBTK, SACK1G, C4orf33, MBLAC2, TTYH3, MRGPRF,
ABCA1, PRR16, SUN5, CHAF1B, CCER2, LOXL4, TUT7, RAD51, EIF1B, GPR85, ERG28, PRPF4, CTBS, TCEAL3, COPB1, CARMIL2, SELENOT, TRDMT1, SGMS1, DNAJC3, OR2M5, SLC2A14, HMGA1, ARHGDIG, RPS6KC1,
TMX3, CEACAM21, INPP5D, SAPCD1, PLEKHH2, API5, MCFD2, TNFRSF10A, IFI6, ALAD, CPSF1, PRKCG, IGLV3-12, PRRT4, ELP6, OST4, UBE2E1, CLTA, ANKRD50, ZNF629, SAMD12, EMP3, TRAJ6, BKGD, CBFA2T3,
TTPAL, PRRG1, SRP19, FXR1, UBXN1, PTPN23, SH3BGRL2, DLL3, RUFY4, ARL4D, COL11A2, CCDC7, KCTD3, HEBP2, IL6, LAMTOR5, PTGR3, KCNJ12, PHYHD1, PGM2L1, TLE6, FAM219A, TRIM28, MFF, RIMS3,
CYP21A2, EFCC1, RNF185, SRM, EMILIN2, PRR5, RPAP1, EMC8, KLHL10, PTGIS, GPS1, DZIP1, ZIC2, CDK1, ST3GAL6, HTT, FGF4, B3GALT6, ADCY2, TMEM200A, KCNH4, ANKRD54, ACBD3, ANKRD36B, DIPK2A,
DAO, RCAN1, MELK, ZNF321P, BRCA2, NEK4, YY1, KCTD7, CPLANE1, KRT79, ULBP3, ARHGEF2, GON4L, GTF2E1, NDUFA3, MISP, AFMID, ART5, LIAS, ADRA1B, PPARGC1B, SQLE, EML2, ZFYVE1, APPBP2,
EXD1, RAB17, DNAH10OS, HERC4, CCDC28A-AS1, ISOC1, UQCC3, KIAA0586, HS3ST6, VRTN, LRRC58, SDCBP, ZNF570, SH3BGR, PHF2, PACRGL, GYPB, GPM6B, ANXA7, FGF22, RPL23A, GRIN2A, CCNG1, PHLDA3, SF3B6,
TRMU, UBOX5, CTSL, RDH13, C22orf46P, GFM1, CAB39, TOPBP1, CFAP263, IGLJ1, PRMT5, MARCHF8, LGALS3BP, LDAH, CYP24A1, PGAP2, XPNPEP3, TMEM143, ZDHHC5, SDF2L1, CHD9, SLC39A14, NBEA, BMI1, GPR68,
RAB28, CROCC2, CDCP1, MAB21L4, VKORC1L1, SAR1B, TIGD4, PSMD2, LHPP, NKX1-2, ECT2, SKIC8, TMEM175, LAMP3, ZSWIM9, RDH10, PGP, ARHGAP6, TMEM50A, RALB, ZNF561, DZANK1, PHTF2, FGF19, PTPN9,
CHCT1, CHEK1, B4GALNT1, ZFC3H1, USP53, FSCN1, ACTMAP, SVIL, RBFA, GASK1B, RBM48, ZFYVE27, NIT2, PIGH, PCGF1, PWP1, EXOSC8, ADAMTS15, TIMP1, KIF13A, DNAJB8, TAGLN2, STOX1, TMEM186, GTPBP4,
CARD10, S1PR3, CHRM1, AFG2A, PRCC, B4GALNT3, ATP6V1C1, IGF1R, KRTAP10-6, RNASEH2A, SLC35F6, MBTPS1, RHEX, DEK, TNFRSF1A, CDC42BPA, BIRC6, TRAPPC12, ODAPH, PDGFRA, FOXD3, LY6G6D, POLR2M, NT5C2, SLC44A1,
CYFIP1, CYP27A1, RTN4IP1, POC1B, CTSC, RAD54L2, TMEM169, NAA35, HDAC2, CALR, SERINC4, PODN, MED28, MXRA7, STX17, CYTH3, UBE2F-SCLY, BACE1, IRS4, UBE2S, MSL3, ASB6, PTK6, GCA, KCNT1,
B4GALT2, WBP4, COL19A1, GPLD1, NLRC3, MSMO1, IRAK2, LYSMD4, RPGRIP1L, TBC1D10C, ZDBF2, TEX264, NMB, RPA3, PDGFB, SEPTIN1, PMAIP1, KBTBD8, DYNLT2, EDC3, ARFRP1, OSBPL8, LSM8, BRAP, XRCC1,
RBBP6, G3BP2, GOLGA4, TRIM16, PANO1, MYO1B, RNF44, CRACR2B, GTF2E2, SPRY4, SLC25A6, SREBF1, DRC3, KLHDC9, ACTR3, TRABD, DDX55, PROX1, ZSCAN16, FXR2, WSB1, CYP4V2, ILK, STAT1, PCDH10,
FGD3, TSPAN4, NLGN2, SLC35D2, SAYSD1, KLHL2, IMMP2L, KIF18B, PLEKHD1, TRIM24, ZBED8L, ZWINT, PDP1, SREBF2, PABPN1, BUD23, POLR3G, MAP3K6, CABP4, LOX, CKS1B, RBM14, AK2, FDPS, SMC3,
HBE1, AIDA, FETUB, PIGS, C19orf25, TBC1D8, IP6K3, TXNDC15, ZNF358, FASTKD1, ZBED3, PTS, SPRR2A, ANKRD17, PIH1D2, HS3ST3B1, AUP1, C5orf63, UFSP2, LY6L, RPL28, CNOT10, PFDN4, HSPG2, PCBD2,
TNFRSF19, TGFB2, MAN2A1, THBS4, RC3H1, TNFSF12, RABGEF1, ABHD18, N4BP2L2, TMEM131L, ELK4, UQCR11, CDH5, VPS50, IL17B, SEPTIN12, ITGAL, EEF1G, ICAM4, IGLV9-49, ERLIN2, NATD1, ACACA, INCA1, ADAMTS6,
PPT2, MYEF2, FMC1, MYCN, HEXB, DHX32, PPIP5K2, GSTP1, KIFC2, CCDC107, HSPA13, ETFB, SSBP1, KCNQ2, CST7, ARHGAP10, CYB561, KCNS2, JUNB, CHRM3, CCM2, PITPNB, DYNLL2, SACS, SMC4,
GADD45GIP1, DNAJC1, RARRES2, HS2ST1, CTSV, C16orf46, ARL8B, FZD9, DNAJA4, ZZEF1, EMC7, RIPK1, LZTS3, ARHGAP19, ADAMTS16, FGGY, DNAAF3, KCNB1, BMP2, TRMT6, CAPN1, ARRDC3, CENPE, NOTUM, ABL2,
METTL9, ZNF385C, LRG1, CAMTA1, TPT1, ICE2, ZNF511, FCHO2, NHSL3, TGFB1I1, HYDIN, HSBP1L1, SSPOP, OTULINL, TTC33, CYP8B1, AGBL2, PHETA1, CLCA1, EPRS1, METRN, PRMT6, LRRC37A3, ZMAT1, TMEM120A,
CTSH, SUPT7L, SPMIP5, ZNF563, ZNF888, PDXP, MAK16, RNF6, CYP4F12, TMPRSS3, DPY19L1, TUBA4B, LCN12, BEND3, SOX8, PEBP4, FAM20C, MZF1, LMAN2L, LYRM4, DCUN1D5, ELOA, UQCC5, RIGI, NAB1,
TMEM271, GORASP1, TEKT2, DCAF13, CHAC1, PFKP, TMEM82, STAT5B, SETD5, WDR19, GDF15, FGF5, DGKE, PAIP1, MEN1, VSTM2A, KCTD6, CLEC14A, ARPC5, SPINK4, ZNF717, CGGBP1, FOXRED1, INTS13, DNAAF11,
ABCD3, FAM53B, FITM1, PSMD9, PCBP3, NOP10, LIPT2, STK11, PCSK7, KCNMB3, PELI2, EXOC3L4, GARS1, PRR15L, KIF7, BPIFA2, NIPSNAP3B, STPG3, CNR2, OFD1, NUCB2, PEX2, TXNDC2, SLC34A1, KLHL11,
CSNK2A1, PIK3IP1, UBTD2, VCP, ZFP36L1, HEXD, RANBP2, IFFO1, RB1, FUT4, SPINT2, GTPBP2, ZSCAN32, PUS7, ARMC6, SYN3, PDXDC1, RUSC2, KIN, LYSMD2, IZUMO1, TMED4, MTARC2, PLEKHM2, ATXN7L1,
PDLIM4, KIAA2013, ENPP1, RASSF7, HDDC3, FGF21, GTF3C5, C8orf88, PPIL1, GHDC, RGS12, OBSCN, ARX, JTB, ACY1, ALDH1B1, DCAF8, FRMD4B, TMEM266, PRIM2, DOCK1, THSD7A, PID1, INTS7, PRMT7,
CCNA1, DESI1, PYURF, GSS, GADD45A, FKSG59, SLC2A8, BMP4, LGALS3, FAM13B, WDR25, CTIF, MCOLN2, ORMDL1, NCAPD2, DNAJB1, RNF111, ELP3, HDAC4, FAAP100, YME1L1, SH3GL2, KRABD3, HEY2, NDUFB2,
CCDC169, PIK3AP1, C1QTNF8, TOMM5, C1orf21, DNMT3L, DCHS2, RIPK4, KCNE3, SNX30, GSTZ1, P3H1, LINC03041, SLC20A2, APOBEC3C, UNC119, YIPF6, CMC4, ANK3, ZNF852, ZMYND12, TSSC4, IFT20, DNASE1L2, SRSF11,
ATRX, RHOH, RBM25, PAQR3, NDUFA8, C15orf61, CACNA1A, CHURC1-FNTB, SYS1-DBNDD2, USP2, PEX16, OGG1, USP7, ARNT, S100A2, CCDC71L, MEAF6, ZP3, GCC1, TRIM39, UPP1, STX6, ULK3, XTBD1, HSD17B7,
TPMT, ASPHD1, YPEL4, C2orf81, KCNAB2, CEMIP2, RHAG, XYLT2, RHBDD1, BAIAP2L2, LIMK2, MYL9, PRKAB1, CEP83, SLC35G1, PLEKHF1, MYL4, SESN2, PIERCE2, GGA2, CYBC1, AP4M1, NUDT19, UPK3BL1, ZDHHC1,
ZNF367, NCAPH, OAT, CEP55, PRELID1, SLC19A1, PXMP2, PHKA1, CHMP3, CHMP7, RPL13, TPD52L2, AKAP9, PMS2, COX18, ZDHHC21, SH2D6, IGSF9, RNF114, GPATCH1, RMND1, NOP14, ATP5MC2, RBMS1, SPSB4,
PRF1, MAN1A2, PABPC5, SPOUT1, FGFR2, TMEM138, CDKN2AIP, HCFC2, OXLD1, PRKAR1B, ANKRD12, REV1, STOX2, SGPL1, CES5A, ELF2, LARP1, ATP1B1, SPMIP4, VAMP4, PPL, CRYGN, FCGRT, MCOLN3, SH3GL3,
CD44, ZNF146, ZNF816, PUDP, NPTX1, SLC25A35, CCDC110, MCM9, PITX3, RRP8, TSLP, TSLIG3C, CEP295, ANG, CNOT1, CUL1, PPP2R1B, SUPT6H, ZNF623, METAP1, ARHGEF19, GOLPH3, CENPW, AQR, UBE3A,
GPAA1, FBLIM1, ESCO1, PIGX, DNAJB11, GTF2I, ABHD5, TBC1D22A, HOXA5, TMEM18, BICRAL, FRYL, CLCN3, NFXL1, TPM2, RPL9, ADPRHL1, SEC11A, RASSF8, FADS1, SHMT1, SLC12A2, COL1A1, KEL, TULP1,
DHX38, KHDRBS1, LMNB1, ADAMTS10, THUMPD3, NOXO1, LRRC8D, CHP2, DGAT1, ETV1, ZC3H11D, AMDHD1, THEM4, TBC1D24, RGL3, LETMD1, COL20A1, IRS2, ATP5PF, ZSCAN30, MAGI1, TRIM45, AMPD3, TASP1, RHOC,
MYH7, P4HA3, CNKSR3, PCNX4, MPPED2, USF3, GALNT12, GSC2, SLC39A9, SLC35E4, RXFP3, AP2A1, TTC31, BRF2, TBC1D25, DGLUCY, ZNF510, WDR76, VASH1, CELSR3, KCNS3, NCS1, PUM1, FCER2, CASP6,
SNAI2, KATNB1, TUT1, IGLC1, DUS2, COMMD3, GPX5, PDLIM7, ISM2, LONRF3, ATOX1, LAMB3, CLMN, ARC, GRN, PCSK4, SUPT20H, PGRMC1, MPDZ, DARS2, RER1, SLC19A2, SEMA4B, NEURL2, TRIM56,
MTM1, OSER1, TIMM21, MARCHF7, ATF6, FBXO5, RNF121, UPRT, KDM4C, ZBTB7A, RNF43, CDC42EP5, ZFAT, RLF, NUSAP1, GPM6A, USP20, PGR, DAAM2, PLAGL2, STX18, CCDC88C, DDX17, ANKRD52, CREB3,
MPP1, GDF11, RNASEK-C17orf49, TTLL13, PTGER2, HMGA2, TALDO1, TTC6, HOXD1, WDR81, CTDSP2, SHFL, SCAF4, GLCE, GHSR, PHB1, UNC80, ZNF527, MAP3K20, SIGLEC12, CCHCR1, RANBP1, MRTO4, SCAMP5, SMCO1,
MZT2B, SKAP2, RAN, ITGB8, SLC71A1, MYL6, VPS4A, ELAPOR1, FAM135A, FNBP1L, CAPN15, SPACDR, PDCD2L, NEIL3, AMBP, BBX, MYH14, LST1, ANPEP, IGLC7, CCDC60, MYRIP, RANBP3, ADCY1, STIP1,
CHDH, CST6, KBTBD6, TLCD2, LUC7L3, PAQR4, UTY, SFMBT1, CFAP57, PTPN12, C12orf42, NMRK1, THOC7, B3GNT4, CDC123, LTBP2, RECQL, OPTN, PPP1R1A, ZSWIM7, PTPRCAP, SENP7, BTG1, NAGA, MYL12A,
PAFAH1B3, DPM2, CEP57L1, ZNF644, MACROD2, SLC5A11, SPEM1, NR2E1, ZC3H10, CGB7, ROCK2, AMD1, CEP350, SS18L1, DHX9, TPPP3, SLIT1, B3GALNT1, C3orf70, TMEM42, CHRNA1, CHAT, METTL18, GGACT, MC1R,
COX16, SLC16A9, MPZ, ZNF783, MON1A, OGDHL, TRIM58, TCL1A, PELI1, ANKRD39, SCN3B, NAMPT, MROH1, PLD2, TTC9, MCUR1, GPALPP1, RPL34, SKIDA1, DGUOK, TCF24, GPCPD1, NDUFA11, PLEKHA6, HNRNPR,
TMCC2, BRD4, ZNF595, CTXN2, SLC43A2, TEX2, SLC25A42, UQCRQ, TGM2, TICAM1, ANKRD36C, TBC1D2, KLF16, SNURF, MRNIP, GMEB2, FAM110B, EHF, ATF7IP2, UBQLN4, SPSB1, TUBB4A, AP3B2, ANKRD16, VLDLR,
DLX2, YPEL1, ARF5, ACO1, ITGA9, TOMM6, FBXO48, RHPN2, UTP6, PAXIP1, SRGAP2C, HECTD3, ANKFY1, STEEP1, RARG, MMP24, SLC7A6, FOXL2NB, TFAM, CLEC11A, ZRANB2, VASH2, ADCY3, TNFSF13, PPP1R2,
GOLPH3L, SCARF2, G0S2, CDH15, MSTO1, CCNT1, CRK, FGFBP3, TSPAN13, NR2C2, ZFX, PHYKPL, ZKSCAN8, ZNF185, PWWP3A, THRA, COL4A1, KLF7, GPRC5A, ZBTB44, ZNF385A, TCEA1, CSF1, SYT2, EBAG9,
EXOSC3, MR1, DOC2A, CAPN7, CLK4, PRTN3, VWDE, UTRN, SAMD15, NMBR, NTRK2, P4HA1, ZEB1, HAX1, SLC35A1, NDUFS1, H3-4, MAF1, MRPL46, SNX10, PCBP2, NUP62, RPL18, HMGCLL1, TRIM46,
MRPL37, ARFGEF3, ADCK5, PRMT2IP, GLB1L, SLC26A10P, MCUB, ACTA2, ADAMTS1, SELENOV, FPGT, DMPK, BAIAP3, SETBP1, APP, LBX2, GPR4, NOVA2, CIAO1, ZC3H11A, TSPAN1, CAMKMT, SRXN1, NOG, LRRC24,
MEF2D, CEBPA, MEA1, SUZ12, DNTTIP1, NR1D2, NKX6-2, CSNK2B, PATJ, PBXIP1, YBX1, BORCS5, RAET1G, CDK7, PRDM8, PPP3R1, PLGRKT, SERPINF1, NKAIN4, SEMA5A, DGKK, ZNF182, ZBED1, POU6F1, HOXB5,
FGB, UNC5A, WASHC3, COL26A1, MRPL38, PLK2, VAMP2, FBN1, RAP1GDS1, AKR1A1, GOLGA8B, THAP8, YLPM1, FBXO15, TUBB6, WDCP, ATXN2, MIF4GD, CD53, PECAM1, PTTG2, SOX17, TPPP, GFRA3, TRIM40,
SPSB3, SEPTIN2, MOB3A, PDCD4, FHL1, PTPRU, CYP2U1, MED11, AOPEP, APBB1, C3orf38, NEU3, BFAR, SART1, ZNF160, IGFBP7, PCGF5, FPR1, NFKBIL1, TMEM74, RFXANK, SPATA2L, ABHD13, RBM6, SMYD4,
HDGFL2, PLAAT5, PIK3R1, PER2, SP7, MORC4, TARS3, PSTK, USB1, CT62, DOP1B, TEC, ENTPD5, ITGB1BP1, PDE1B, TUBGCP6, ANKRD63, ZNF316, MYC, VWA8, SH3BP5L, CEP41, SH2B3, CNN3, DENND1A,
RFTN1, PLCB3, USHBP1, BRINP3, ZFAND4, ATP5F1E, NUDT18, RNASE4, HOXA13, CXorf65, KIF22, MSMP, PURB, OSCAR, ANKS6, HSF2, TFAP2C, LMBR1, C6orf120, KISS1R, C19orf73, ALG11, DIRAS1, NBDY, METTL6,
HSPD1, MLC1, PFN2, EPM2A, ZNF528, GPR143, PPP1R3B, PPP2R5C, TICRR, NECAP2, GIPR, PPM1K, POFUT2, PLSCR2, ZNF548, RNF38, DEUP1, CXXC4, CD109, NEU1, DPP7, PTPMT1, MPC1, KNTC1, ENPP4,
ST6GALNAC4, KAT2A, STON2, NRG1, PCK2, PLPP3, ZNF174, LRFN4, SCN8A, TM2D3, SNX33, HAPLN2, PYDC1, TK1, CIBAR2, CYP26A1, C14orf180, TMPRSS2, PRSS16, IL17RB, NSMCE2, CARD9, NIM1K, AREG, MMACHC,
MTUS2, GNG12, MANBA, FIGN, SLC1A4, SEMA4C, DENND2C, GORAB, GLRB, NAA40, CSTF1, GATA3, ASCC2, H3C1, ZBTB5, AIRE, SMAD2, SH3KBP1, FERMT2, MRM3, GCKR, SPMIP8, PSMD5, COMTD1, PRR36,
ABHD16A, LAMP2, CCNT2, LYNX1, WEE1, PEF1, SLC23A2, CSRP1, PLXNB3, ECHDC2, SKA1, TRIM74, MAD1L1, IQGAP3, EFCAB13, CLTB, KDELR3, TET3, IGLV1-40, PIGK, BLOC1S3, ALKBH2, TDRKH, BROX, ZBTB48,
NCOR2, MEPCE, PPM1J, ATP13A1, SLFN13, CSRNP2, CC2D2B, ARL2-SNX15, RPAIN, KEAP1, CFL1, STK3, NACA, ZDHHC18, HAPLN4, ADGRA3, LIF, CD72, TRBJ1-1, PPIH, TROAP, RBX1, STX11, BLOC1S6, VARS2,
ATP6V0E1, LYN, SLC49A4, FRMD6, ZNF200, PIGC, TBCK, ASCC1, MDK, UPF1, TCP1, ZNF451, DOCK11, TMIE, FRA10AC1, LTA4H, PIK3R3, DCAF12, TPM4, CABP2, EXOC6B, CCDC28A, ALDH9A1, LCN6, SLC17A9,
KHK, KASH5, NEO1, ATP8A2, KRT10, ACAD9, ERC2, MRPL16, NFKBIA, USP5, DPH2, ZPBP, MYLK, CORO2B, SESN1, LRRC46, SYNE1, AQP3, HADH, TINCR, PLSCR1, KPNA5, CWC25, PPT1, EVC2,
ARMCX1, HTR6, BGLAP, OSGEPL1, GALNT16, AZI2, ATRN, CEND1, CXCL2, NME1, ABTB2, CES1, EIPR1, GJB2, FAM120B, L2HGDH, RICTOR, GOLGA2, CAMSAP1, TMEFF1, SHC1, RAB3IP, ROCK1, ACADVL, TEPSIN,
CATIP, FNDC3B, TOR3A, FCGR1BP, PTK2, RASEF, MCMBP, RBM18, CFAP298-TCP10L, SUB1, BACH1, PCOLCE, GCM2, SNX27, FOXO3, PPP1R1B, PBLD, ANKRD18A, ZNF791, NDC1, DMC1, NME6, C1GALT1, PTGER3, RCN3,
SUSD2, ITM2C, RBP4, SPOPL, FAM89A, PXK, ZNF467, MTG1, RBPMS, CHPF2, ATP2A2, CRLF3, GAL, ENDOD1, FAM217B, ZNF227, TSNARE1, CCDC24, ARHGAP45, ARID5A, UHMK1, MAP1S, TMEM8B, PPP1R36, DUSP6,
MALRD1, DLX5, DNAJB5, PTK2B, KBTBD3, ARHGAP11B, SAT1, DOP1A, SH3GL1, ADRA1D, NEUROG2, EIF3I, EPHX2, DCTN5, ATG4C, TTC28, CBX3, RPL41, RELCH, ZNF565, URGCP, GAL3ST4, NT5DC3, SNX17, TRAF7,
SPAG1, MRPL52, RAD9B, GAPVD1, RPLP1, TCF3, USP13, DAB2, EEF1A1, ARGLU1, NAPEPLD, JAML, SLC35G2, SEC61A2, SUFU, KLHL17, SEPHS1, RPL36, WAC, PTGES, LBHD2, NAPB, PMVK, VTN, GALNT2,
ANKDD1A, FIGNL2, H1-4, FUT7, MRI1, DIXDC1, BCCIP, ZNF573, ZMYM3, SRRM1, PRSS45P, AEBP2, HDDC2, AUNIP, BTD, NKIRAS2, PRKAB2, NEK2, PHACTR2, MST1, TAPBP, CCDC183, PHF7, RNASEK, DDX50,
SLC30A9, KIF1C, EBPL, PYCR1, PPP4R4, COL27A1, GNA15, DNAJC19, NT5DC1, IP6K1, ATP6V1D, LRRC8B, ADAM10, NDUFB8, VTI1A, VTA1, IDO1, VSTM2L, LSM5, EML1, MLXIP, GNAT1, IL13, LCNL1, COQ8A,
TYW1, LYRM9, RIBC1, SPNS1, WASHC2A, SPACA9, DYNC2H1, ACE, PUF60, HBB, ACADS, TECPR2, SCLT1, CTNNBL1, SBNO1, RGN, TUBGCP2, GCDH, LHX3, RCN1, CLDN16, OCIAD1, PRKCH, CBX8, VEPH1,
ETHE1, KIF14, CRYBG2, NLK, TRIP10, TLCD4, CAMLG, RIMKLB, DCPS, SOCS2, ULBP2, METTL14, RPS15, MRM1, ASPRV1, DYNC1H1, ZNF229, RABL6, SIAE, YPEL3, TBX2, RBM34, PRM3, FGF8, GNB2,
CRYZL1, EXO5, DPYD, CDC20B, TMEM191C, PIAS4, NAA30, SRSF6, LSM1, POP1, TRPS1, SMPD1, COL5A3, POLE, BLVRB, THAP2, GNAI1, ARHGAP21, KYAT3, TMLHE, PDZK1IP1, KIAA1217, SPRING, IFITM5, USP46,
INTS14, CIB1, PDCD5, ZNF695, MAVS, TP53I13, INTS11, MARCKS, BYSL, SH2B2, THAP5, MAP3K4, OTUD7B, NUDT7, SNX8, TFG, FOXI1, BICRA, BLM, THBD, LOC102724159, PARPBP, ZNF585B, COCH, MRPS24,
RAC2, PACSIN1, USP48, SLC9B1, FAM222B, B4GALNT4, CYP2E1, RPN2, MOCS1, FAM8A1, ZNRF1, KIAA0232, MTMR7, PHF24, VIPR2, CAMK2B, MED26, TRO, ZFP57, PLCG1, SLC71A2, ZNF501, PDE6D, HMGB1, NR2F6,
PPRC1, DGCR8, APOA5, CCDC154, PTPN13, VSIG10L, OBSL1, ZHX1, SGPP2, GRHL3, KIAA1191, CRYM, GHRL, FAM221A, CTSB, OMA1, USP49, SEC16A, GLIS1, THAP4, RHBDF1, KMT2B, ZBTB40, KDSR, HHIP,
PDIA4, IPO7, SURF6, VIM, ANKAR, PMP22, GLT8D2, JRK, CLDN6, CR2, QNG1, RAB7A, HTR5A, KLF3, PINK1, TSEN15, PSTPIP1, NCOA6, ENOX2, LGI4, NUP160, IQCH, ASXL3, AHSA1, PELO,
IFI27, RAB21, TNFRSF10C, CSNK2A2, NCAN, MEX3D, FNTA, CCNI2, ASTE1, ADH5, SNRNP25, BBOF1, SPR, TRAFD1, UBE2E2, RCC2, FAM171A2, TXN2, TRBJ1-4, C2orf15, MICU2, TMEM179B, CBLB, KLK7, PLXNC1,
NUP133, ZNF862, ZNF442, MCEE, KIF4A, TFRC, BRSK2, HECTD4, CCDC106, TRIM22, WDR74, NAP1L4, RNF207, CAMTA2, NIPA1, ITGA7, TCF7L1, ZNF337, KCNA3, CPEB2, CEACAM1, MRPS33, NTAN1, IGKC, STRN3,
NSUN6, CYP1A1, RBM38, CSF2RB, DNAJC24, MYRF, FUS, PCIF1, ATP6V0A1, ZSCAN26, TMEM33, AQP8, DMD, DEF6, KDM2B, HLF, FOXH1, IGFBP6, VCPKMT, TMEM243, AHI1, TRAJ10, MSL2, HTR3A, MORF4L2,
S100A14, MCCC2, IQGAP2, ZFHX2, SUN1, INSRR, SP9, CYB5R1, PRDM15, SPATA24, UNG, TCP10L, PLRG1, BRD7, CUL3, FAM76B, CEBPE, PPP1R21, GGT1, SEC23IP, RPS24, SAMD11, ZFYVE19, C1GALT1C1L, DNAJB12,
MLF2, TMEM215, THAP7, RPS6KA1, SOX13, LRMDA, SLC35F2, ELMO2, GOLIM4, EGFLAM, DOT1L, LMO1, FZD2, CD80, TAF15, IL5RA, HBS1L, SELENOO, ARRDC2, SLC4A4, NMD3, QARS1, MBP, CCDC136, GXYLT2,
KNL1, CCNH, P3H4, RABGAP1L, CHST6, ACTN4, L3MBTL1, UNC13B, ZFP37, LDLR, LMNB2, ADA, LBR, ZCCHC17, HIPK4, TRIM69, TREML2, APEX1, SPINT1, NEURL3, AJM1, RTN3, SRSF10, METTL22, PRR5L,
KREMEN2, ACRBP, MEGF10, SDHC, SCRT1, TM7SF2, PDZD9, BTBD19, TYRO3, CETN3, IL23A, PDE6G, LCMT2, CACNG6, NGRN, SFRP2, TFB1M, FCSK, TPP2, FSIP1, SHROOM1, ZNF700, STXBP1, TMTC3, BBS7,
ATP12A, ITPR3, TLCD5, CILK1, ITPRIPL2, GOSR2, MAP7D1, MSANTD2, BTBD2, DOCK8, LENEP, IGSF23, NRAS, NECAB2, EPHA10, ASPSCR1, SLC35E2B, BLOC1S1, FURIN, CRLS1, SHLD3, RFX3, EIF4A3, CD248, SLC35A2,
ZNF385B, RPS17, SPTBN2, MSH6, PSMA5, MDFIC, BARX1, USP6NL, GLI4, TMEM273, KLHL7, IL1R2, EGLN2, FKSG49, SRD5A1, PRTFDC1, PRKCB, POLR3K, RPS6KB2, TOMM22, ZNF266, FXYD4, OSBP2, FHOD1, DUSP18,
ZBED11, ADAMTS17, RAD51AP2, IL17D, ARAP1, GPC2, EIF5A2, ZC4H2, FAM114A2, FBXW2, CIMIP2C, MMAA, CNOT7, C18orf21, FBXL8, TJAP1, PDCD11, CCDC137, TRIB1, SP2, SMKR1, ANGEL1, ZNF653, CSTB, CDC7,
CDON, CEP162, PTEN, TTLL9, RXRA, FBXW4, SPIRE1, PSEN1, CDPF1, MED14, TCF7, KDELR1, TCEAL9, TGM5, KATNAL2, POLR2J2, KCNQ1, DISP3, AKT3, SPIN3, RALA, HAMP, WNT3, OTUD7A, MSX1,
ERFL, PRAC2, PTGR2, UCP2, NTRK1, IFIT3, USP43, LUZP1, ZC3H7B, ZSCAN21, C11orf24, HSD17B4, STAU2, EMC9, ACOX2, N4BP1, MED13, UXT, PAFAH1B1, TPX2, PIK3C2B, RHOBTB2, NIFK, ACAP2, METTL8,
OLFM1, C7orf25, ATP11A, UQCR10, RBM4B, BIN1, SGK2, SLC38A10, ABRAXAS2, TUBG1, C1orf174, RASAL2, CLCC1, ALCAM, SLC25A4, MMP28, OTUD6B, ZHX3, STN1, SYNGR3, RYR2, SHARPIN, SYCN, TMEM218, BTAF1,
SNTG2, PEX5L, HEXIM1, RAB19, WIPI2, STXBP5L, NME3, MEF2A, HDIP1, PYCR2, VRK3, SMU1, TMEM150A, CEP152, CFAP410, PARP2, APPL1, APOE, MATCAP2, SYNE4, COL4A2, CPSF7, FOXP1, SRFBP1, ERO1B,
REEP6, MFAP3L, CDCA3, ESR2, TMEM209, PODXL, JAG2, QTMAN, FAR1, MRPL54, SESTD1, KCTD1, FXYD7, BCAS2, CEP76, CD22, JADE2, RAB11FIP3, OR2V1, FKBP7, ESRRG, MTCP1, MCTP2, RBM42, AZU1,
AGO2, DNAJB2, GZMM, CTNS, ANKLE1, TSTD1, WFDC1, COPG1, FBXL2, EEF1D, CNDP2, ADM2, RELT, DNLZ, ARL6IP6, PHGDH, PIGT, DUSP23, TRPT1, MPV17L2, TMEM208, ZNF74, SUPT3H, GEMIN6, TENT2,
SLC4A1, HM13, ATRAID, CLK3, FXYD6, COQ6, TBX15, INPP5F, GAS2L1, CUL9, PDXK, CGB2, GSR, PRR13, RBM33, OPLAH, TBX3, PHKB, ZFTRAF1, NECTIN1, R3HCC1, SHISA4, FBXO45, SLC38A8, C9orf40,
PIK3CA, LYPLA2, EPCAM, FAM120AOS, TMEM134, IGLV4-69, ZNF599, CORO1A, TTC22, PRMT3, CXXC5, SELENOF, C11orf65, TOX4, CD99, ZBTB35, ZBTB16, RCN2, LRRK1, NKX2-2, EPC2, MARCHF2, AP3S1, FMR1, SMAGP,
VCPIP1, CT55, ZNF333, LEMD2, CGRRF1, ZNF326, ICMT, PSMB10, STH, SMIM15, NDUFAF8, TMEM98, SIGIRR, TNKS, MAPKAPK2, COMT, MYOM3, BBS4, HIGD1A, RNF25, C12orf60, TEAD4, NAA50, SNX19, SSRP1,
IL1R1, LPIN2, TCEANC2, RPS21, CRAMP1, TMC8, CENPI, AP1S3, TOR4A, DECR2, ZNF536, TAX1BP1, SPRYD4, GSDMA, MTRES1, TAF1D, ZBTB14, SYNM, C2orf76, GRIA2, ITGA5, ADORA2A, NTAQ1, RNASE11, MKLN1,
FUZ, TSG101, DSCAML1, RABEP2, NDUFV2, ACVR1B, SPINK2, TMEM272, ATXN10, MAP3K15, RGS11, PGAP6, MTX1, NMNAT1, UBE2J2, LENG8, CATSPER4, MTIF2, SMPD3, CENPA, SPTB, ZBED5, ELF1, DBNDD1, LRATD2,
POLDIP2, TYROBP, CENPS, RNF145, CEP131, DNAJC9, KIAA0825, ZBTB42, ATP5MG, FAM234B, ANKRD9, ABHD17B, PEX11B, UBE2H, PCMTD2, DPY19L3, ARHGEF4, H1-3, CNIH3, LYL1, LRP1, TMEM144, STIMATE, KLRG1, THUMPD1,
STXBP3, TMEM131, TRBJ1-6, ANKRD18B, MTRNR2L8, BIRC5, ZNF138, HAP1, TXNRD3, USP42, ADGRG3, ERLEC1, DMRTA2, EIF4G2, RBM27, PKD1, KMT2E, SLC36A4, ADGRA2, TADA1, ISG20, SERHL2, XRN1, LIAT1, PCLAF,
SLC38A2, ZNF44, CLASP1, CHIT1, ESD, BCAP29, CERS2, PPP1R13L, APOBEC3G, PPP4R3B, FIZ1, BTBD8, SOCS5, CFAP298, VPS9D1, ALKBH6, SLC44A4, CYB5A, PRR12, RPS7, SMARCD2, DMKN, ZNF251, TSPAN16, MMP17,
AHCYL1, PHB2, TXNRD1, INTS5, IMPDH2, CCDC150, TNFRSF10B, TNRC18, WHR1, TMC5, HYKK, DAPK3, CRACD, SLMAP, ZNF280A, POLR3E, CFAP95, TFF1, PACS2, ANKRD44, ARHGAP11A, TMEM221, ZFAND3, VWCE, TULP3,
CRLF1, MAP3K11, HNF1A, KIFC3, SP1, PDIA5, RSL24D1, RASGRP4, IGLV4-3, FIMP1, LRSAM1, CIART, IMMT, ASCC3, ZNF331, COX7A2L, NT5C1A, ZNF703, CLDN23, LMNTD2, CAPRIN1, KBTBD11, CHTF18, PLA2G7, NEBL,
ATAD1, ZNF555, PPP2R3C, TNS2, CHST3, FAM227A, RWDD2B, SLF2, GUSB, ISY1, SLC7A3, SBK1, SHC2, RNF123, TDRD7, PRAME, PINLYP, IPO13, CDHR2, ACER3, NDUFB1, DHRSX, KIF12, SLC7A1, LOXHD1,
FAM229A, P2RY2, ZBTB25, TMEM158, ARNT2, TEX22, CDC25C, GNA12, SUPT4H1, HSD17B1, SELPLG, BANP, RPL36AL, SFRP5, CDKN1C, DLX3, RASGEF1A, FAM151A, TRMT13, PCSK2, EZR, ENHO, SALL4, SMIM10L2A, ITIH5,
CDS2, ALKBH3, RRAGC, HP1BP3, BBC3, CASKIN2, ERGIC3, PGD, HDAC7, CRY2, ARHGAP22, PARP12, GRK4, HPS3, RFX7, LYPD2, PRR18, ONECUT1, MRPL3, BCAR3, RIC8A, DHRS13, SLC4A8, IL6R, ARHGAP24
